Disease: endometrial disease
Species: Xenopus tropicalis
Database: Alliance of Genome Resources disease annotations
Description: A uterine disease that is located in the endometrium.
Identifier: DOID:1005
Synonyms: endometrial diseases
Parent terms: is a uterine disease
Child terms with annotated genes: endometrial hyperplasia (14); endometritis (4); Endometrial Neoplasms (164)
Evidence codes: IEA electronic annotation

Associated genes (47):
- amhr2 (anti-Mullerian hormone receptor type II): marker via orthology, IEA based on AMHR2 (Hsa)
- bcl2 (B-cell CLL/lymphoma 2): marker via orthology, IEA based on BCL2 (Hsa)
- calb2 (calbindin 2): marker via orthology, IEA based on CALB2 (Hsa)
- ccnd1 (cyclin D1): marker via orthology, IEA based on CCND1 (Hsa)
- cd44 (CD44 molecule (IN blood group)): marker via orthology, IEA based on CD44 (Hsa) | implicated via orthology, IEA based on CD44 (Hsa)
- cdk2 (cyclin-dependent kinase 2): marker via orthology, IEA based on CDK2 (Hsa)
- cdk4 (cyclin-dependent kinase 4): marker via orthology, IEA based on CDK4 (Hsa)
- cdkn1a (cyclin-dependent kinase inhibitor 1A): marker via orthology, IEA based on CDKN1A (Hsa) | implicated via orthology, IEA based on CDKN1A (Hsa)
- cdkn1b (cyclin-dependent kinase inhibitor 1B (p27, Kip1)): marker via orthology, IEA based on CDKN1B (Hsa)
- cdkn2b (cyclin-dependent kinase inhibitor 2B): implicated via orthology, IEA based on CDKN2B (Hsa) | marker via orthology, IEA based on CDKN2A (Hsa)
- ctnna1 (catenin alpha 1): marker via orthology, IEA based on CTNNA1 (Hsa)
- ctnnb1 (catenin beta 1): marker via orthology, IEA based on CTNNB1 (Hsa)
- dnmt1 (DNA methyltransferase 1): marker via orthology, IEA based on DNMT1 (Hsa)
- egf (epidermal growth factor): marker via orthology, IEA based on EGF (Hsa)
- erbb2 (erb-b2 receptor tyrosine kinase 2): marker via orthology, IEA based on ERBB2 (Hsa) | implicated via orthology, IEA based on ERBB2 (Hsa)
- erbb3 (erb-b2 receptor tyrosine kinase 3): marker via orthology, IEA based on ERBB3 (Hsa)
- erbb4 (erb-b2 receptor tyrosine kinase 4): marker via orthology, IEA based on ERBB4 (Hsa)
- ercc2 (excision repair cross-complementation group 2): implicated via orthology, IEA based on ERCC2 (Hsa)
- fgfr2 (fibroblast growth factor receptor 2): implicated via orthology, IEA based on FGFR2 (Hsa)
- fhit (fragile histidine triad): marker via orthology, IEA based on FHIT (Hsa)
- gsk3b (glycogen synthase kinase 3 beta): implicated via orthology, IEA based on GSK3B (Hsa)
- hdac1 (histone deacetylase 1): marker via orthology, IEA based on HDAC1 (Hsa)
- hdac2 (histone deacetylase 2): marker via orthology, IEA based on HDAC2 (Hsa)
- inha (inhibin subunit alpha): marker via orthology, IEA based on INHA (Hsa)
- jag1 (jagged 1): marker via orthology, IEA based on JAG1 (Hsa)
- kdr (kinase insert domain receptor): marker via orthology, IEA based on KDR (Hsa)
- kdrl (kinase insert domain receptor like): marker via orthology, IEA based on FLT1 (Hsa)
- kras (KRAS proto-oncogene, GTPase): implicated via orthology, IEA based on KRAS (Hsa)
- lnpep (leucyl/cystinyl aminopeptidase): marker via orthology, IEA based on LNPEP (Hsa)
- LOC100494927 (serine protease inhibitor Kazal-type 1): marker via orthology, IEA based on SPINK1 (Hsa)
- met (MET proto-oncogene, receptor tyrosine kinase): implicated via orthology, IEA based on Met (Rno)
- mmp2 (matrix metallopeptidase 2): marker via orthology, IEA based on MMP2 (Hsa)
- msh2 (mutS homolog 2): marker via orthology, IEA based on MSH2 (Hsa)
- ogg1 (8-oxoguanine DNA glycosylase): implicated via orthology, IEA based on OGG1 (Hsa)
- phb1 (prohibitin 1): marker via orthology, IEA based on PHB1 (Hsa)
- pik3cb (phosphatidylinositol-4,5-bisphosphate 3-kinase catalytic subunit beta): marker via orthology, IEA based on PIK3CB (Hsa)
- pten (phosphatase and tensin homolog): implicated via orthology, IEA based on PTEN (Hsa) | marker via orthology, IEA based on PTEN (Hsa)
- ptgs2 (prostaglandin-endoperoxide synthase 2): marker via orthology, IEA based on PTGS2 (Hsa)
- rb1 (retinoblastoma 1): marker via orthology, IEA based on RB1 (Hsa)
- skp2 (S-phase kinase-associated protein 2, E3 ubiquitin protein ligase): marker via orthology, IEA based on SKP2 (Hsa)
- st14 (suppression of tumorigenicity 14): marker via orthology, IEA based on ST14 (Hsa)
- stat3 (signal transducer and activator of transcription 3 gene 1): marker via orthology, IEA based on STAT3 (Hsa)
- stat3.2 (signal transducer and activator of transcription 3, gene 2): marker via orthology, IEA based on STAT3 (Hsa)
- sult1a1 (sulfotransferase family 1A member 1): implicated via orthology, IEA based on SULT1A1 (Hsa)
- tert (telomerase reverse transcriptase): marker via orthology, IEA based on TERT (Hsa)
- timp3 (TIMP metallopeptidase inhibitor 3): marker via orthology, IEA based on TIMP3 (Hsa)
- tp73 (tumor protein p73): implicated via orthology, IEA based on TP73 (Hsa)

Further genes annotated to more specific terms (147):
timp2 notch1 grb2 rrm2.2 tgfbr3 cdh13 runx1 msh6 sult1e1 fgf2 casp7 cd9 smad3 timp1 ccnb1.2 brca2 kiss1 LOC116406461 bet1l pdcd10 mlh1 ncor2 jup ebag9 LOC116408605
erap1 ncoa1 fgf7 gpx3 foxo3 mmp1 cd82 hras tymp tsg101 rad21 daxx ugt1a1 fgf1 nkx2-1 jak1 apc rassf1 ccne1 irf1 wnt5a atr kit pold1 arc3
egfr LOC101731804 birc5 ptk2 LOC100135405 eftud2 ptgs1 esr1 smad2 atp7b sf3b1 stk11 axin2 pole pik3r1 hdac3 inhba LOC100489735 casp3.2 chek2 smad4 LOC116408897 errfi1 LOC100496615 pdgfrb
wt1 cyp19a1 runx3 XB5802829 cga ccnb1 socs2 cyp1a1 wnt4 ca9 mmp9.2 LOC100491547 LOC100491706 cdc25c ghrh arid1a il10 sparc bcl2l1 lta notch4 tes cdh1 aurka tp53
casp9 wif1 casp6 nos3 alb bag1 LOC108644478 cd59 cdc25b spag9 ywhaq pdgfra rnf43 msh3 timp4 cdh3 mcm4 aurkb areg mcph1 LOC116408899 akt2 shbg comt smad7
angpt1 mmp7 ar tff3 comt.2 jun nlrp12 bmp4 bsg tnfrsf1a ptges mlh3 braf apex1 htra2 wnt2 atm bad mei1 prkca mre11 mapk1
